# ZNF561 (zinc finger protein 561)

Organism: Homo sapiens
Source: GTRD 20.06
Method: at least one ChIP-seq meta-cluster of the factor in the promoter, -1000 to +100 bp from the transcription start site

Bound genes (952):
AARS2, ABCA2, ABCA5, ABCF3, ABHD13, ABHD8, AC004908.2, AC005625.1, AC005696.1, AC008406.3, AC008507.2, AC010327.5, AC011445.2, AC020910.5, AC022509.4, AC026191.1, AC034102.3, AC068418.1, AC079760.1, AC108142.1, AC110769.2, AC113398.2, AC124067.1, AC125613.1, AC131235.3,
AC134349.1, AC135048.3, AC142472.1, AC243547.2, ACOT11, ACP2, ACTL6A, ACTR3, ADAMTSL4, ADAP2, ADAT1, ADAT2, ADCK5, ADPRHL1, ADRM1, AF129408.1, AGK, AGK-DT, AJ003147.1, AKAP17A, AKR1B1, AKT3, AL132857.1, AL139384.2, AL139412.1,
AL161937.1, AL359915.1, AL627171.1, AL645939.4, AL663074.1, ALG1, ALG10, ALG10B, ALG12, ALG5, AMDHD1, AMOTL1, ANGPTL6, ANKLE2, ANKRD16, ANO8, AP001160.3, AP001178.1, AP1G1, AP2A1, AP3S2, APBA3, APBB2, APC2, ARB2A,
ARHGAP1, ARHGEF10, ARK2N, ARMH3, ASAP2, ASIC1, ATAD3A, ATL1, ATP5PB, ATXN7, ATXN7L3B, AURKAIP1, AVPI1, B4GAT1, B4GAT1-DT, BANP, BATF3, BAX, BAZ2A, BBS10, BEND3, BEND6, BICD1, BLTP3A, BMI1,
BMP8A, BMS1, BMS1P4, BMS1P4-AGAP5, BORCS5, BPHL, BRD2, BRF2, BRWD1, C11orf68, C17orf75, C1QL4, C6orf52, C8orf82, CA13, CABLES2, CACFD1, CACNA1A, CACNA1G, CACNB2, CACNG2, CACNG8, CALM1, CAMKK1, CAPZA2,
CASC9, CASP8, CASTOR3P, CASZ1, CAV1, CBLL1, CBX4, CCAR2, CCDC159, CCDC192, CCDC38, CCDC59, CCDC88A, CCNC, CCNE1, CCNI, CCNY, CCT8, CD2AP, CDC42SE1, CDCA4, CDK11A, CDK4, CDK5RAP2, CDKL1,
CDKN2C, CEACAM7, CEBPA-DT, CENPP, CENPT, CEP170, CEP41, CEP85L, CERCAM, CFAP144, CFAP263, CFAP52, CFAP74, CFL1, CHCHD3, CHD2, CHD3, CHFR, CHLSN, CHMP7, CHST11, CLCN3, CLCN7, CLN3, CLN6,
CLPP, CLPSL2, CLUH, CMTR2, CNIH3, CNIH3-AS2, CNOT1, CNOT3, COIL, COL4A1, COL4A2, COL4A5, COL4A6, COPS7A, COQ7, COQ7-DT, COX16, COX7A2, CPEB4, CREB3, CREBL2, CRELD2, CREM, CRKL, CRTC1,
CSTB, CTNND2, CTSA, CTTN, CUEDC2, CUL2, CUL4A, CYP2E1, CYTH1, DAXX, DCLK1, DCTN4, DDX54, DENR, DHDDS, DHRS12, DHX16, DLC1, DLGAP4-AS1, DLST, DMAP1, DNAJB6, DNAJC25, DNAJC25-GNG10, DNAJC6,
DOC2A, DPH7, DPP9, DPY19L1, DPY19L4, DPYSL2, DRAP1, DRC8, DRG2, DST, DTD1, DUSP5, DYNC2I2, DYNLL1, EBF3, ECI1, EGLN2, EIF2B5, EIF4E2, ELAVL1, ELFN1-AS1, ELK4, EMG1, EMG1-1, EML2,
ENDOG, ENDOV, ENPP3, ENSG00000111850, ENSG00000154874, ENSG00000159216, ENSG00000163156, ENSG00000174840, ENSG00000177822, ENSG00000184220, ENSG00000188002, ENSG00000198948, ENSG00000204709, ENSG00000212127, ENSG00000215154, ENSG00000215447, ENSG00000223508, ENSG00000223768, ENSG00000224467, ENSG00000227775, ENSG00000228393, ENSG00000230641, ENSG00000231441, ENSG00000231856, ENSG00000233547,
ENSG00000234233, ENSG00000234688, ENSG00000234789, ENSG00000236617, ENSG00000244879, ENSG00000245958, ENSG00000246889, ENSG00000249112, ENSG00000250299, ENSG00000254732, ENSG00000255054, ENSG00000255568, ENSG00000255835, ENSG00000255872, ENSG00000256030, ENSG00000256164, ENSG00000256861, ENSG00000257155, ENSG00000257725, ENSG00000257800, ENSG00000257839, ENSG00000258325, ENSG00000258924, ENSG00000259522, ENSG00000260007,
ENSG00000260498, ENSG00000260729, ENSG00000261067, ENSG00000261202, ENSG00000261348, ENSG00000261423, ENSG00000261832, ENSG00000262879, ENSG00000267001, ENSG00000267179, ENSG00000268750, ENSG00000268889, ENSG00000270761, ENSG00000271335, ENSG00000272410, ENSG00000273189, ENSG00000274086, ENSG00000274430, ENSG00000274760, ENSG00000276784, ENSG00000277072, ENSG00000277830, ENSG00000279799, ENSG00000280671, ENSG00000283549,
EPS8, ERF, FABP5P3, FAF1, FAHD1, FAM133B, FAM66B, FANCA, FANCE, FARP1, FAT3, FBH1, FBXO27, FBXO31, FBXW8, FGF19, FHIP1A, FHIP1A-DT, FKBP4, FLT3LG, FMR1, FMR1-AS1, FOXD1, FOXRED2, FRA10AC1,
FSTL3, FXYD3, FZD1, FZD5, GAA, GABPB1, GABPB2, GADD45G, GAMT, GARNL3, GARRE1, GCC2-AS1, GCSH, GEMIN7, GFRA3, GIPC1, GLI3, GLUD1P3, GMEB2, GNB2, GOLGA3, GORASP2, GPC6, GPR146, GRAMD1C,
GRIN3B, GSTCD, GTF2IP12, GTPBP3, GUSBP2, H1-10, H4C8, HAGH, HAUS5, HAUS5-DT, HCG25, HCG27, HDAC4, HDAC4-AS1, HDDC3, HDGF, HEMK1, HERC5, HEXA, HEXA-AS1, HEXD, HIF1A-AS3, HIRA, HLA-DMA, HMGN2,
HMGXB3, HNRNPU, HOXB5, HOXB9, HPS1, HROB, HS6ST3, HSF2BP, HSP90AA1, HTR5A, HUS1, IBA57, IBA57-DT, IFI44L, IFT52, IGFL4, IMPDH1, ING5, INTS12, INTS2, IPO4, IRF9, ISLR2, ISM1, ISOC1,
IST1, ISY1, ISY1-RAB43, ITFG2-AS1, ITGB1, ITGB1-DT, ITGB5, ITSN1, IZUMO4, JMJD4, JOSD2, JPX, KAT6A, KATNB1, KCNB1, KCNH1, KCNH3, KCNK1, KDM3A, KDM7A, KIAA0513, KIAA1586, KLHDC8B, KLLN, KMT2A,
KMT2C, KMT2E, KMT5B, KPNA1, KRAS, KRT18P12, KRT8, KSR2, L3MBTL1, LAMP1, LDAF1, LEF1-AS1, LHFPL5, LIG1, LIG4, LIMS1, LINC00240, LINC00667, LINC00933, LINC01010, LINC01275, LINC01359, LINC01547, LINC01775, LINC01778,
LINC01779, LINC01780, LINC02352, LINC02846, LINGO1, LLGL2, LMAN2, LMNB1, LMNB1-DT, LOC124900275, LOC124903629, LOC124904917, LOC127814295, LRP12, LRP6, LRRC37A5P, LRRC49, LRRD1, LRRK2, LTBP4, LUC7L, LUZP1, LYSMD1, MAFG, MAML3,
MAN2A2, MANBAL, MAP1LC3B, MAP3K11, MAP4K5, MARCHF8, MARK4, MBIP, MBOAT1, MCF2L, MCM3, MED12L, MED13, MED18, MED23, MEF2A, MEF2D, MET, METTL25, METTL3, MFNG, MGAT1, MHENCR, MILIP, MIR1302-3,
MIR3928, MIR4512, MIR4521, MIR4674, MIR615, MIR6853, MIR7974, MIR9-1HG, MIR99AHG, MNAT1, MNS1, MOB3A, MRPL3, MRPL38, MRPL39, MRPL40, MRPL54, MRPS14, MRPS23, MRPS31, MRPS34, MT2A, MTF2, MTG1, MTHFD1L,
MTUS1, MUS81, MYNN, NADK2, NAGPA, NALT1, NAMPT, NAMPT-AS1, NAT9, NBPF1, NCAM1, NCAM1-AS2, NDC1, NDUFAF1, NEURL2, NFIB, NFKBIB, NHS, NKAPD1, NOL8, NOP16, NOTCH1, NPAS3, NPTN, NR1H3,
NR2F1, NSFL1C, NSMCE4A, NUB1, NUBPL, NUCKS1, NUDCD3, NUF2, NUS1, NUTF2, OAT, ODAD1, OGFOD3, OSBP2, OTUD7B, PAFAH1B1, PAFAH1B3, PAK1IP1, PARP6, PAWRP1, PCBD2, PCBP2, PCED1A, PCID2, PDCD5,
PDE4DIP, PDE8A, PDIK1L, PDXDC1, PDXK, PDZD2, PDZD7, PEMT, PEX3, PGAM5, PGBD5, PGF, PGGT1B, PHB2, PHLDA1, PHLDA3, PHYH, PHYHIP, PIGL, PIGP, PIH1D2, PIM1, PIP4K2B, PIPOX, PITPNM1,
PITX1, PITX3, PKM, PLCXD1, PLK3, PNMA2, PNMT, PNRC1, POC5, POFUT2, POLDIP2, POLR2C, POLR2I, POLR3B, POLR3C, POU2F2, PPHLN1, PPIP5K2, PPM1H, PPP1R16A, PPP4C, PPP4R3A, PPP6R3, PRC1, PRCC,
PRDM15, PRECSIT, PREX1, PRH1, PRH1-PRR4, PROCA1, PRPF18, PRR14, PRR4, PRSS27, PSMB1, PSMB8, PSMB9, PSMG1, PTEN, PTOV1, PTOV1-AS1, PTPA, PTPN2, PTPRS, PTTG1IP, PURB, PVALB, PXK, PYCR2,
R3HCC1, RAB4A, RAB4A-AS1, RABEP1, RAI14, RANBP1, RANBP9, RAPGEF3, RBBP7, RBIS, RBM17, RBPJ, RCAN1, RCOR1, RCOR3, RERE, REX1BD, REXO4, RFTN1, RFX1, RGS5, RGS7, RITA1, RN7SKP114, RNA5SP283,
RNASEH2A, RNF103, RNF115, RNF185, RNF213-AS1, RNF38, RNF43, RNPC3, RNPC3-DT, RNU2-2, RNU6-2, RNU6-92P, RNU6ATAC, RPA3, RPL27, RPL29, RPL37, RPL6, RPS26, RRP15, RRP1B, RSAD1, RSPH3, RUNX3, SAMD11,
SAMD4B, SATB2, SCN4B, SCYL1, SCYL3, SDAD1, SDCCAG8, SDHAF3, SEC11A, SEC13, SEC14L1, SEC22B, SEC23B, SEC24B, SEC24B-AS1, SELENOH, SEMA6A, SEMA6A-AS2, SEMA7A, SETD1A, SF3A3, SFSWAP, SGK1, SH2B1, SH2D5,
SH3BGRL3, SHB, SHKBP1, SIRT2, SLC16A10, SLC25A4, SLC25A6, SLC2A4RG, SLC31A2, SLC33A1, SLC35H1, SLC38A12, SLC39A3, SLC44A1, SLC48A1, SLCO4A1, SLFN11, SLX9, SMARCD2, SMARCD3, SMG1P5, SMG7, SMG7-AS1, SMIM12, SNAP47,
SNAPC5, SNAPIN, SNORD12C, SNORD13, SOAT1, SOD2, SOX2-OT, SPNS1, SPRYD4, SRGAP1, SRGAP3, SRRM2, SRRM2-AS1, SRSF9, SSBP1, STK4, STK4-DT, STMND1, STOML1, STUM, STX18, STX18-AS1, STX4, STX8, SUGT1-DT,
SYNPO2, TAF5L, TANK, TAOK2, TARBP1, TARS2, TASOR2, TATDN2, TBC1D2, TBCB, TBP, TBPL1, TCF7, TDRD7, TDRP, TEF, TEFM, TENM3, TFDP1, TGIF2, THAP10, THUMPD3, TIAM2, TIGD1, TIGD6,
TIMM22, TIMM50, TJP3, TLE6, TLK2, TLN1, TMCC2, TMEM101, TMEM131, TMEM134, TMEM179B, TMEM219, TMEM222, TMEM259, TMEM41A, TMEM63A, TMEM9, TMEM94, TNRC6B, TOP3B, TP53BP2, TPK1, TRABD2B, TRIM45, TRMO,
TRMT2A, TSC22D1, TSFM, TSPAN9, TSPEAR-AS1, TTC3, TTC33, TTI2, TTLL12, TTLL7, TUBGCP2, TUBGCP5, TUFM, TXNRD1, TYMS, UBA52, UBAP2, UBE2I, UBE2Q1, UBE2Q2P1, UBTF, UIMC1, UMAD1, URB2, USP12,
USP22, USP31, USP42, VASP, VGF, VIRMA, VIRMA-DT, VMA12, VPS13B, VPS13B-DT, VPS16, VPS26C, VPS28, VPS33A, VPS50, VPS51, VPS72, VTRNA1-3, WDR24, WDR70, WDR74, WDR77, WEE2-AS1, WIZ, WTAP,
WTIP, XKR6, XTBD1, YAF2, YAP1, YAP1-DT, YTHDF1, YWHAB, Y_RNA, Z95114.4, Z98752.4, ZBED8, ZBTB45, ZC3HC1, ZER1, ZFAS1, ZHX3, ZKSCAN4, ZNF136, ZNF181, ZNF227, ZNF256, ZNF304, ZNF408, ZNF43,
ZNF501, ZNF511, ZNF511-PRAP1, ZNF518A, ZNF540, ZNF549, ZNF566, ZNF566-AS1, ZNF587B, ZNF596, ZNF608, ZNF609, ZNF646, ZNF652, ZNF652-AS1, ZNF668, ZNF689, ZNF700, ZNF787, ZNF790-AS1, ZNF808, ZNF821, ZNF850, ZNF850-DT, ZNF92,
ZNFX1, ZSWIM9
